# RP11-631N16.2

Organism: Homo sapiens
Source: miEAA, NPInter mature

microRNAs (17):
hsa-miR-106a-3p, hsa-miR-16-1-3p, hsa-miR-185-3p, hsa-miR-195-3p, hsa-miR-199a-5p, hsa-miR-199b-5p, hsa-miR-3129-5p, hsa-miR-323a-3p, hsa-miR-338-3p, hsa-miR-34a-3p, hsa-miR-34c-5p, hsa-miR-384, hsa-miR-4306, hsa-miR-449a, hsa-miR-449b-3p, hsa-miR-4644, hsa-miR-543
